Organism: Caenorhabditis elegans
Source: Alliance of Genome Resources curated wild-type expression

Genes expressed here (8):
- aptf-2 (Transcription factor aptf-2): (Nematoda Life Stage, in situ reporter) PMID:27176626
- baz-2 (Bromodomain adjacent to zinc finger domain protein 2): (Nematoda Life Stage, in situ reporter) PMID:10850666
- era-1 (Embryonic mRna (mRNA) Anterior): (Nematoda Life Stage, in situ reporter) PMID:25821955
- glp-1 (glp-1/Notch intracellular domain): (Nematoda Life Stage, in situ reporter) PMID:32626848; (Nematoda Life Stage, expression assay) PMID:32626848
- hlh-3 (Helix-loop-helix protein 3): (embryo Ce, in situ reporter) PMID:28238659
- mls-2 (Homeobox protein mls-2): (embryo Ce, in situ reporter) PMID:22537498
- neg-1 (Negative Effect on Gut development): (Nematoda Life Stage, in situ reporter) PMID:26096734
- pax-3 (Paired box protein 3 homolog): (embryo Ce, in situ reporter) PMID:26953187

Structure: AB lineage cell
A cell that is the AB blast cell or is a lineal descendant of AB.
Identifier: WBbt:0008611
Parent terms: is a Cell
